# PIP4P1

Organism: Homo sapiens
Source: miEAA, miRTarBase mature

microRNAs (23):
- hsa-miR-101-5p
- hsa-let-7b-5p
- hsa-miR-4789-3p
- hsa-miR-584-3p
- hsa-miR-190a-3p
- hsa-miR-466
- hsa-miR-195-5p
- hsa-miR-4700-3p
- hsa-miR-4643
- hsa-miR-188-3p
- hsa-miR-4789-5p
- hsa-miR-205-5p
- hsa-miR-4733-5p
- hsa-miR-103a-3p
- hsa-miR-16-5p
- hsa-miR-6783-5p
- hsa-miR-6824-5p
- hsa-miR-92a-3p
- hsa-miR-3121-3p
- hsa-miR-4277
- hsa-miR-5584-5p
- hsa-miR-15a-5p
- hsa-miR-15b-5p
